# MP_ABNORMAL_ESOPHAGEAL_EPITHELIUM_MORPHOLOGY

Organism: Mus musculus
Source: MSigDB 2026.2.Mm, Mammalian Phenotype Ontology

any structural anomaly of the epithelial layer that lines the luminal space of the esophagus

Members (17):
Fzd4, Egfr, Krt4, Slc4a2, Rab25, Keap1, Krt5, Atp2a2, Krt15, Slc9a3, Trp63, Kdf1, Krt13, Lmna, Sharpin, Sox2, Itgb4

Exact source: MP:0000468
